Organism: Mus musculus
Source: MSigDB 2026.2.Mm, Mammalian Phenotype Ontology

Members (12):
Fgf9, Tbx1, Osr2, Tmem107, Prickle1, Fgfr2, Gas1, Tbx2, Fgf10, Six2, Shox2, Arhgap29

Gene list: MP_ABNORMAL_PALATAL_MESENCHYMAL_CELL_PROLIFERATION
any anomaly in the ability of the cranial neural crest derived mesenchymal cells located in the palate to undergo expansion by cell division
Exact source: MP:0021215
